# postnatal lethality

Organism: Mus musculus (genes given as human orthologs)
Source: Harmonizome dataset MPO Gene-Phenotype Associations
Set type: phenotype
Association: gene-phenotype associations from phenotyping studies of knockout mice
Measurement: association by various assays depending on phenotype

premature death anytime between the neonatal period and weaning age (Mus: P1 to approximately 3 weeks of age) (Mammalian Phenotype Ontology, MP_0002082)

Genes (903):
ABCA1, ABL1, ACADM, ACE, ACHE, ACKR3, ACTA1, ACTC1, ACTL6B, ACVR2B, ADAM12, ADAM17, ADAM19, ADAM22, ADAM23, ADAMTS1, ADARB1, ADCY3, ADCY7, ADCYAP1, ADCYAP1R1, ADGRB1, ADK, ADRA2B, ADRM1,
AFF1, AFG3L2, AGPAT2, AGT, AHI1, AHR, AIMP2, AKAP6, AKT1, ALDH1A2, ALDH5A1, ALPL, ANGPT2, ANGPTL4, ANK1, ANK2, ANK3, ANO1, AP3B1, AP3D1, APAF1, APC, APOB, APRT, AQP11,
AQP2, ARAF, ARG1, ARHGAP1, ARHGAP35, ARID5B, ARIH2, ARL3, ARNT2, ARX, ASCL2, ASL, ASS1, ASXL1, ASXL2, ATF2, ATF4, ATF5, ATN1, ATOX1, ATP1B2, ATP6V0A4, ATP7A, ATP7B, ATXN1L,
AVP, AVPR2, B4GALT1, BACE1, BAG3, BARHL2, BASP1, BAZ1B, BBIP1, BCL2, BCL6, BCLAF1, BDKRB2, BDNF, BHD, BICC1, BMP4, BMP7, BRAF, BRCA2, BRD2, BRD4, BSCL2, BSG, BSND,
C1GALT1C1, CA4, CACNA1A, CACNA1B, CACNA1C, CACNA2D2, CANX, CAPN5, CARM1, CASK, CASP3, CASP9, CASR, CBFA2T2, CBFB, CBL, CBS, CBX2, CBX3, CBX5, CBY1, CCDC40, CCND1, CD247, CDK4,
CDK5RAP2, CDKN1C, CDO1, CDON, CEBPA, CEBPB, CELF1, CFC1, CFL1, CFL2, CFTR, CHD2, CHD7, CHRNA3, CHRNG, CHST14, CIC, CIT, CITED2, CLCF1, CLCN7, CLDN7, CLPS, CNGA2, CNGB1,
CNPY3, CNR1, CNTN1, COL10A1, COL17A1, COL19A1, COL1A1, COL2A1, COL3A1, COL4A1, COL4A2, COL5A2, COL7A1, COMMD3-BMI1, CPS1, CREB1, CREBBP, CRIM1, CRKL, CSF1, CSF1R, CSF2, CSNK1D, CSRNP1, CSRP3,
CST6, CTBP1, CTCF, CTSV, CUX1, CYP11B1, CYP1A2, CYP24A1, CYP7A1, CYS1, DAB1, DBH, DBT, DCHS1, DCX, DDX17, DEFB1, DGAT2, DHRS7B, DLG4, DLK1, DLL3, DLX5, DMBX1, DMTF1,
DNAAF2, DNAAF4, DNAH5, DNAJC6, DNM1, DNM3OS, DNMT3A, DNMT3B, DPP9, DPPA4, DRD1, DSCAM, DSCAML1, DSG4, DST, DUSP6, DVL3, DYRK1A, E2F3, E2F4, EBF2, EBP, EDARADD, EDN2, EDN3,
EDNRB, EFNA5, EFNB2, EGFR, EGR2, EGR3, EHD1, EIF2AK3, EIF2AK4, ELF3, ELK3, ELN, EN1, EP300, EPAS1, EPC1, EPCAM, ERBB3, ERCC1, ERCC5, ERI1, ERRFI1, ESRRG, ETS1, ETV5,
EVC, EYA4, EZR, F10, F2, F2RL1, F3, F9, FAH, FAM20A, FAM20C, FAT1, FBLN1, FBN1, FERMT1, FERMT3, FGF19, FGF3, FGF8, FGF9, FGFR2, FGFR3, FGG, FIGN, FKRP,
FLG, FLNA, FLNB, FLRT2, FLRT3, FLT4, FOSL2, FOXA1, FOXA2, FOXB1, FOXE1, FOXF2, FOXJ1, FOXL1, FOXL2, FOXN1, FOXN4, FOXP2, FOXP3, FSHR, FTO, FUS, FUT8, GAB1, GABBR1,
GABRA1, GABRA2, GABRD, GABRG2, GALC, GAMT, GAP43, GARS1, GAS1, GATA1, GATA2, GBA1, GCGR, GCK, GDF6, GGA2, GHR, GIGYF2, GIT1, GJA1, GLG1, GLI2, GLI3, GLIS3, GLRA1,
GLRB, GNAI2, GNAL, GNAO1, GNAS, GNB5, GNE, GPC3, GPD2, GPI, GPR4, GPRC5B, GREM1, GRIA2, GRID2, GRIN1, GRIN2B, GTF2H5, GUSB, HAGLR, HAP1, HBEGF, HCN2, HDAC2, HDAC4,
HEG1, HELLS, HELT, HERC2, HES7, HESX1, HEY2, HIP1, HMOX1, HMX2, HMX3, HOPX, HOXA1, HOXA5, HOXB1, HOXB2, HOXC13, HOXC4, HOXC8, HOXD3, HP, HPS1, HS3ST1, HS6ST1, HSD11B2,
HSD17B4, HSD3B7, HSF2, HTR2B, HTR2C, HYAL2, HYDIN, ID2, ID4, IFT88, IGF1, IGF2, IGF2BP1, IGF2R, IKBKG, IKZF1, IL6ST, INHBB, INKA1, INPP4A, INPPL1, INS, INSR, INVS, IRF6,
IRS1, ITGA8, ITGA9, ITGB1BP1, ITGB3, ITGB8, ITPA, ITPR1, JADE1, JAG2, JAM3, JUN, KAT2A, KAT6B, KCMF1, KCNA1, KCNA2, KCNJ1, KCNJ10, KCNN2, KCNQ2, KDM6B, KDR, KEAP1, KIF14,
KIF19, KIF1A, KIF26A, KIFAP3, KIRREL1, KIT, KITLG, KLF1, KLF3, KLF7, KMT2E, KRT1, KRT14, KRT16, KRT4, KRT6B, L1CAM, LAMA2, LAMA3, LAMB2, LAMC2, LARGE1, LATS1, LBR, LDB3,
LDHA, LEF1, LEFTY1, LEFTY2, LFNG, LGI1, LGI4, LGR4, LHX5, LHX6, LIF, LIN28A, LIPI, LLGL2, LMAN1, LMF1, LMNA, LMO7, LMX1A, LNPK, LPAR1, LPIN1, LRP5, LRP6, LRPAP1,
LTBP4, MAF, MAGEL2, MAGOH, MAML1, MAP1B, MAP3K12, MARK2, MARK3, MBD5, MBOAT7, MC2R, MCM4, MDFI, MEF2A, MEFV, MEG3, MEOX2, MEST, MFSD2A, MGAT2, MGRN1, MIR205, MITF, MLLT3,
MMP14, MMUT, MNT, MOCS1, MSI2, MTF2, MUS81, MYCN, MYH10, MYH11, MYH6, MYMK, MYO5A, MYT1, NAGS, NDN, NEB, NEDD4L, NEK1, NEK7, NEUROD1, NEUROD4, NEUROG2, NEUROG3, NF1,
NFASC, NFAT5, NFE2, NFIA, NFIB, NFKBIA, NGF, NIPBL, NKX1-1, NKX2-2, NKX2-3, NLRP3, NME1, NOS3, NOTO, NOVA1, NOVA2, NPAS3, NPHP3, NPHS1, NPHS2, NPPC, NPR2, NPR3, NR1D1,
NR2F2, NR3C1, NR3C2, NR5A1, NRDC, NRG2, NRK, NRP1, NRP2, NRXN2, NRXN3, NSD2, NSDHL, NTF3, NTN1, NTRK1, NTRK2, NTRK3, OCA2, ONECUT1, OS9, OTC, OTP, OTX1, OTX2,
OVOL1, PAFAH1B1, PAX2, PAX3, PAX4, PAX5, PAX6, PAX7, PAX8, PAX9, PCCA, PCDH10, PCK1, PCSK1, PDE4D, PDGFA, PDGFC, PDGFRA, PDGFRB, PDLIM7, PDX1, PEG3, PEPD, PERP, PEX2,
PEX5, PGM3, PHF13, PHF2, PHIP, PHOX2A, PHOX2B, PIAS4, PICALM, PIK3CA, PIK3R1, PIKFYVE, PITPNA, PITX2, PKD1, PKD1L1, PKD2, PLAC1, PLAGL1, PLAGL2, PLCB1, PLCB4, PLEC, PLEKHA1, PLP1,
PLPPR4, PMP22, POLR2A, POMGNT1, PON3, POR, POSTN, POU2F1, POU3F1, POU3F2, PPARG, PPARGC1A, PPARGC1B, PPIA, PPM1K, PPP1R13L, PPP2R5D, PRDM1, PRKAB1, PRKACA, PRKCH, PRKDC, PRKG1, PRMT3, PROKR2,
PROP1, PROX1, PRSS8, PSEN1, PSIP1, PTCH1, PTGER4, PTGS2, PTHLH, PTPN2, PTPN6, PTPN9, PTPRS, PTRH2, PTS, PURA, QKI, RABGEF1, RAD9B, RAI1, RAP1B, RASSF9, RBL1, RC3H2, RCE1,
RCOR1, RECQL4, RELN, REN, RERE, RET, RFX6, RGMB, RGS10, RHBDF1, RIF1, RIGI, RIMS1, RIPK1, RLF, RND3, ROBO2, ROCK1, RORA, RPL27A, RPL38, RUNX1, RUNX1T1, RUNX2, RUNX3,
RXRA, RYR2, S1PR2, SALL4, SATB1, SBF1, SCG5, SCHIP1, SCN1A, SCN1B, SCN2A, SCN5A, SCN8A, SCNN1B, SCNN1G, SDCCAG8, SELENOP, SEMA3A, SENP1, SERP1, SERPINC1, SFTPA1, SGPL1, SGPP1, SH3PXD2B,
SHANK2, SHH, SHISA2, SHOX2, SIM2, SIRT1, SLC11A2, SLC12A1, SLC12A2, SLC12A5, SLC17A5, SLC17A6, SLC18A2, SLC19A1, SLC1A2, SLC20A1, SLC23A1, SLC25A12, SLC26A3, SLC2A2, SLC30A4, SLC34A1, SLC35C1, SLC37A4, SLC39A4,
SLC4A1, SLC4A2, SLC4A4, SLC6A4, SLC6A5, SLC7A10, SLC9A1, SLCO2A1, SLITRK1, SMAD1, SMARCA4, SMARCAD1, SMARCC2, SMC3, SMOC1, SMPD3, SMTN, SNAP25, SNRPN, SNX27, SNX5, SOCS1, SOCS7, SOD2, SOX10,
SOX18, SOX2, SOX3, SOX6, SP2, SP4, SPEF2, SPEG, SPI1, SPIN1, SPINK1, SPRY1, SPRY2, SPRY4, SPTA1, SPTB, SRC, SREBF1, ST14, STAR, STAT3, STIM1, STK36, STRBP, STUB1,
STX1B, SUCO, SULF2, SUMF1, SURF1, SV2A, SYK, SYNE1, SYNGAP1, SYNJ1, SYT1, TAB1, TAB2, TBK1, TBP, TBR1, TBX1, TBX3, TBX5, TBXT, TCF12, TCF3, TCF4, TCIRG1, TET2,
TF, TFAP2B, TFCP2L1, TGFB1, TGFB3, TH, THRA, TIA1, TIAL1, TIE1, TIPARP, TK1, TK2, TMEM67, TMPRSS6, TMTC3, TNFAIP3, TNFRSF11B, TNKS2, TNNI3, TNS3, TOR1A, TP53, TP53BP2, TP73,
TPH2, TRAF2, TRAF3, TRAF6, TRIP13, TRPM6, TSC1, TTC7A, TTC8, TUT4, TWIST2, TWSG1, UBE3A, UBR3, UNC13A, UNC79, UOX, UPK2, USF2, USP1, UTF1, VAC14, VAMP1, VAMP2, VAMP8,
VCAM1, VCP, VEGFA, VGF, VKORC1, WASF1, WDR1, WNT4, WWOX, WWTR1, XDH, XIRP2, XPNPEP1, XRCC5, ZEB1, ZFHX3, ZFP36L2, ZFP57, ZFX, ZIC1, ZIC2, ZIC3, ZIC4, ZIC5, ZMPSTE24,
ZNF148, ZNF385A, ZNF423

Link: http://www.informatics.jax.org/searches/Phat.cgi?id=MP:0002082
